Organism: Homo sapiens
Source: Harmonizome dataset TISSUES Curated Tissue Protein Expression Evidence Scores
Set type: tissue
Association: protein-tissue associations by integrating evidence from manual literature curation
Measurement: association by literature curation

Genes (9):
- ATP6V1C1 (ATPase H+ transporting V1 subunit C1)
- IL36B (interleukin 36 beta)
- ACP5 (acid phosphatase 5, tartrate resistant)
- TCIRG1 (T cell immune regulator 1, ATPase H+ transporting V0 subunit a3)
- ITGB3 (integrin subunit beta 3)
- CTSK (cathepsin K)
- ATP6V1E1 (ATPase H+ transporting V1 subunit E1)
- TM4SF19 (transmembrane 4 L six family member 19)
- ATP6V0D1 (ATPase H+ transporting V0 subunit d1)

Gene list: osteoclast
A large multinucleate cell found in growing bone that resorbs bony tissue, as in the formation of canals and cavities. (BRENDA Tissue and Enzyme Source Ontology, BTO_0000968)
